Organism: Caenorhabditis elegans
Source: WormEnrichr library GO Biological Process AutoRIF
Set type: genes linked to the term through PubMed papers that mention both

Genes (58):
unc-40, cav-2, dlg-1, cle-1, dlk-1, nrx-1, pkc-3, myrf-2, unc-49, lin-2, agr-1, lig-4, syg-1, ifo-1, vab-1, efn-3, egg-6, atn-1, myrf-1, unc-2, egl-20, dyb-1, snb-1, fhod-1, nlr-1,
let-413, exc-6, mes-1, pmk-3, ifc-2, itx-1, lev-9, rpm-1, ykt-6, ani-1, cpi-1, clec-38, strd-1, noca-1, lin-44, erm-1, unc-6, ctn-1, madd-4, lev-10, ani-2, zyx-1, ifb-2, eat-6, ajm-1,
let-4, efn-2, let-23, syd-2, let-502, slo-1, sem-5, syd-1

Gene set: cell-cell junction organization (GO:0045216)
